endometrial stromal sarcoma
Rattus norvegicus, Rat Genome Database disease ontology annotations

An endometrial stromal tumor that has material basis in connective tissue.

Identifier: DOID:4226
Synonyms: endometrial stromal sarcoma, high grade; endometrial stromal sarcomas; ESS; undifferentiated endometrial sarcoma
Parent terms: is a endometrial stromal tumor; is a Complex and Mixed Neoplasms
Evidence codes: ISO sequence orthology

Genes annotated directly (1):
- Kit (KIT proto-oncogene receptor tyrosine kinase): ISO PMID:17367465
